Organism: Macaca mulatta
Source: Gene Ontology annotations
Aspect: biological process
Evidence codes: IBA biological aspect of ancestor; IDA direct assay; IEA electronic annotation

Genes annotated directly (4):
- TMEFF1 (transmembrane protein with EGF like and two follistatin like domains 1): involved in, IEA; IBA
- TRIM11 (tripartite motif containing 11): involved in, IEA; IBA
- TRIM26 (tripartite motif containing 26): involved in, IEA; IBA
- TRIM5 (tripartite motif containing 5): involved in, IDA PMID:18248090; IEA

Genes annotated directly: involved in, IBA (5):
LOC720763, F6ZD94, F6ZD87, A0A1D5RHF9, LOC697687

Genes annotated directly: involved in, IEA (11):
APCS, FCN3, GSN, LOC712405, LRRC15, MID2, PTX3, SNX3, TRIM10, TRIM59, TRIM8

GO term: host-mediated suppression of symbiont invasion
A process in which a host inhibits or disrupts the entry of a symbiont into a host cell.
Identifier: GO:0046597
Synonyms: blocking of symbiont entry into host cell; negative regulation of viral penetration into host cell; prevention of symbiont entry into host cell
Parent terms: is a innate immune response; is a host-mediated perturbation of symbiont process
